Organism: Homo sapiens
Source: Harmonizome dataset CTD Gene-Chemical Interactions
Set type: chemical
Association: gene-chemical associations by manual literature curation
Measurement: association by literature curation

Genes (109):
- BAX (BCL2 associated X, apoptosis regulator)
- GPX1 (glutathione peroxidase 1)
- GSTT1 (glutathione S-transferase theta 1)
- ARG1 (arginase 1)
- MPO (myeloperoxidase)
- SERPINA3 (serpin family A member 3)
- TNFRSF1A (TNF receptor superfamily member 1A)
- APOA2 (apolipoprotein A2)
- RND2 (Rho family GTPase 2)
- PLD1 (phospholipase D1)
- CASP9 (caspase 9)
- OPRD1 (opioid receptor delta 1)
- ITIH1 (inter-alpha-trypsin inhibitor heavy chain 1)
- NFKBIA (NFKB inhibitor alpha)
- IGF1 (insulin like growth factor 1)
- FAS (Fas cell surface death receptor)
- CRYAB (crystallin alpha B)
- C3 (complement C3)
- CA1 (carbonic anhydrase 1)
- A1BG (alpha-1-B glycoprotein)
- GSTA1 (glutathione S-transferase alpha 1)
- SELENOP (selenoprotein P)
- G6PD (glucose-6-phosphate dehydrogenase)
- GCLM (glutamate-cysteine ligase modifier subunit)
- ALAD (aminolevulinate dehydratase)
- HAVCR1 (hepatitis A virus cellular receptor 1)
- COMT (catechol-O-methyltransferase)
- TNF (tumor necrosis factor)
- GCLC (glutamate-cysteine ligase catalytic subunit)
- P2RX4 (purinergic receptor P2X 4)
- UROD (uroporphyrinogen decarboxylase)
- AHR (aryl hydrocarbon receptor)
- TRADD (TNFRSF1A associated via death domain)
- CPN2 (carboxypeptidase N subunit 2)
- EIF2AK1 (eukaryotic translation initiation factor 2 alpha kinase 1)
- TXNRD2 (thioredoxin reductase 2)
- DRD4 (dopamine receptor D4)
- CFB (complement factor B)
- NQO1 (NAD(P)H quinone dehydrogenase 1)
- HSPA5 (heat shock protein family A (Hsp70) member 5)
- MT1A (metallothionein 1A)
- C6 (complement C6)
- HSPA1B (heat shock protein family A (Hsp70) member 1B)
- IL1B (interleukin 1 beta)
- CASP3 (caspase 3)
- MTR (5-methyltetrahydrofolate-homocysteine methyltransferase)
- SLC22A6 (solute carrier family 22 member 6)
- ABCC1 (ATP binding cassette subfamily C member 1 (ABCC1 blood group))
- APOE (apolipoprotein E)
- HPX (hemopexin)
- GSTP1 (glutathione S-transferase pi 1)
- GSTA2 (glutathione S-transferase alpha 2)
- SLC39A8 (solute carrier family 39 member 8)
- OPRM1 (opioid receptor mu 1)
- MT4 (metallothionein 4)
- LYN (LYN proto-oncogene, Src family tyrosine kinase)
- CA2 (carbonic anhydrase 2)
- IL4 (interleukin 4)
- IL6 (interleukin 6)
- CTSB (cathepsin B)
- GSS (glutathione synthetase)
- HSF1 (heat shock transcription factor 1)
- CYP1A1 (cytochrome P450 family 1 subfamily A member 1)
- NFKB1 (nuclear factor kappa B subunit 1)
- MAPK1 (mitogen-activated protein kinase 1)
- NFE2L2 (NFE2 like bZIP transcription factor 2)
- OPRK1 (opioid receptor kappa 1)
- CYP1A2 (cytochrome P450 family 1 subfamily A member 2)
- HMOX1 (heme oxygenase 1)
- MT2A (metallothionein 2A)
- AQP8 (aquaporin 8)
- SERPING1 (serpin family G member 1)
- TF (transferrin)
- APP (amyloid beta precursor protein)
- CPOX (coproporphyrinogen oxidase)
- ARNT (aryl hydrocarbon receptor nuclear translocator)
- BCL2 (BCL2 apoptosis regulator)
- CP (ceruloplasmin)
- GSN (gelsolin)
- SLC12A2 (solute carrier family 12 member 2)
- CYP1B1 (cytochrome P450 family 1 subfamily B member 1)
- TAT (tyrosine aminotransferase)
- CRYZ (crystallin zeta)
- SLC22A4 (solute carrier family 22 member 4)
- GSR (glutathione-disulfide reductase)
- RELA (RELA proto-oncogene, NF-kB subunit)
- ITIH4 (inter-alpha-trypsin inhibitor heavy chain 4)
- AQP1 (aquaporin 1 (Colton blood group))
- AQP10 (aquaporin 10)
- CXCL8 (C-X-C motif chemokine ligand 8)
- ACHE (acetylcholinesterase (Yt blood group))
- MT1E (metallothionein 1E)
- IFNG (interferon gamma)
- HSPA1L (heat shock protein family A (Hsp70) member 1 like)
- AQP9 (aquaporin 9)
- GSTM1 (glutathione S-transferase mu 1)
- MAPK3 (mitogen-activated protein kinase 3)
- MT1M (metallothionein 1M)
- DRD3 (dopamine receptor D3)
- ARG2 (arginase 2)
- TXN (thioredoxin)
- NAT1 (N-acetyltransferase 1)
- ITGB1 (integrin subunit beta 1)
- P2RX2 (purinergic receptor P2X 2)
- CYP7A1 (cytochrome P450 family 7 subfamily A member 1)
- MT3 (metallothionein 3)
- FCER1G (Fc epsilon receptor Ig)
- ABCC2 (ATP binding cassette subfamily C member 2)
- CAT (catalase)

Set: Mercury
Link: http://ctdbase.org/detail.go?type=chem&acc=D008628
